microRNA set: chr12 64622509 64622605
Species: Homo sapiens
Database: miEAA, miRBase Cluster precursor

microRNAs (2):
- hsa-mir-548c
- hsa-mir-548z
